Atherothrombosis
Homo sapiens, Harmonizome dataset DisGeNET Gene-Disease Associations

Link: https://www.disgenet.org/browser/0/1/0/C1963943
Set type: disease
Association: gene-disease associations curated from genetic association studies
Measurement: genetic association by data aggregation from genome-wide association and other genetic association studies

Genes (109):
- ABCA1 (ATP binding cassette subfamily A member 1)
- ACE (angiotensin I converting enzyme)
- ACE2 (angiotensin converting enzyme 2)
- ACKR3 (atypical chemokine receptor 3)
- ADRA1A (adrenoceptor alpha 1A)
- ADRA2B (adrenoceptor alpha 2B)
- APOA1 (apolipoprotein A1)
- APOE (apolipoprotein E)
- APOH (apolipoprotein H)
- BDNF (brain derived neurotrophic factor)
- BGN (biglycan)
- BRS3 (bombesin receptor subtype 3)
- BTK (Bruton tyrosine kinase)
- CAD (carbamoyl-phosphate synthetase 2, aspartate transcarbamylase, and dihydroorotase)
- CALU (calumenin)
- CASP3 (caspase 3)
- CBS (cystathionine beta-synthase)
- CD14 (CD14 molecule)
- CD36 (CD36 molecule (CD36 blood group))
- CD40 (CD40 molecule)
- CD40LG (CD40 ligand)
- CD5L (CD5 molecule like)
- CD69 (CD69 molecule)
- CETP (cholesteryl ester transfer protein)
- CFH (complement factor H)
- CLEC1B (C-type lectin domain family 1 member B)
- CPB2 (carboxypeptidase B2)
- CRP (C-reactive protein)
- CXCR6 (C-X-C motif chemokine receptor 6)
- CYBB (cytochrome b-245 beta chain)
- CYP2C19 (cytochrome P450 family 2 subfamily C member 19)
- DNER (delta/notch like EGF repeat containing)
- DNMT1 (DNA methyltransferase 1)
- EDNRA (endothelin receptor type A)
- F10 (coagulation factor X)
- F11R (F11 receptor)
- F2 (coagulation factor II, thrombin)
- F2R (coagulation factor II thrombin receptor)
- F2RL3 (F2R like thrombin or trypsin receptor 3)
- F3 (coagulation factor III, tissue factor)
- F5 (coagulation factor V)
- GDF15 (growth differentiation factor 15)
- GP6 (glycoprotein VI platelet)
- GPI (glucose-6-phosphate isomerase)
- GPR42 (G protein-coupled receptor 42)
- HABP2 (hyaluronan binding protein 2)
- HMGB1 (high mobility group box 1)
- IL18 (interleukin 18)
- IL1A (interleukin 1 alpha)
- IL1B (interleukin 1 beta)
- IL1R1 (interleukin 1 receptor type 1)
- IL23A (interleukin 23 subunit alpha)
- IL6 (interleukin 6)
- ITGA2 (integrin subunit alpha 2)
- ITGB2 (integrin subunit beta 2)
- KLF4 (KLF transcription factor 4)
- LGALS3 (galectin 3)
- LIPG (lipase G, endothelial type)
- LOC102724560 (cystathionine beta-synthase like)
- LPA (lipoprotein(a))
- LPAR2 (lysophosphatidic acid receptor 2)
- MARK2 (microtubule affinity regulating kinase 2)
- MMP3 (matrix metallopeptidase 3)
- MMP9 (matrix metallopeptidase 9)
- MSRA (methionine sulfoxide reductase A)
- MT-CO1 (mitochondrially encoded cytochrome c oxidase I)
- MT-CO2 (mitochondrially encoded cytochrome c oxidase II)
- MTHFR (methylenetetrahydrofolate reductase)
- MTR (5-methyltetrahydrofolate-homocysteine methyltransferase)
- NLRP3 (NLR family pyrin domain containing 3)
- NOX4 (NADPH oxidase 4)
- NR1I2 (nuclear receptor subfamily 1 group I member 2)
- P2RY12 (purinergic receptor P2Y12)
- PADI4 (peptidyl arginine deiminase 4)
- PANX1 (pannexin 1)
- PDGFRB (platelet derived growth factor receptor beta)
- PGPEP1 (pyroglutamyl-peptidase I)
- PLAT (plasminogen activator, tissue type)
- PLG (plasminogen)
- PON2 (paraoxonase 2)
- PRKAA1 (protein kinase AMP-activated catalytic subunit alpha 1)
- PRKAA2 (protein kinase AMP-activated catalytic subunit alpha 2)
- PRKAB1 (protein kinase AMP-activated non-catalytic subunit beta 1)
- PROC (protein C, inactivator of coagulation factors Va and VIIIa)
- PTGER2 (prostaglandin E receptor 2)
- PTGIR (prostaglandin I2 receptor)
- PTGS1 (prostaglandin-endoperoxide synthase 1)
- PTGS2 (prostaglandin-endoperoxide synthase 2)
- RETN (resistin)
- RMC1 (regulator of MON1-CCZ1)
- SELP (selectin P)
- SERPINE1 (serpin family E member 1)
- SERPINE2 (serpin family E member 2)
- SERPINF1 (serpin family F member 1)
- SLC3A2 (solute carrier family 3 member 2)
- SLC52A2 (solute carrier family 52 member 2)
- SPP1 (secreted phosphoprotein 1)
- SSTR4 (somatostatin receptor 4)
- TBXA2R (thromboxane A2 receptor)
- TFPI (tissue factor pathway inhibitor)
- THBD (thrombomodulin)
- TLR2 (toll like receptor 2)
- TLR4 (toll like receptor 4)
- TNF (tumor necrosis factor)
- TNFRSF9 (TNF receptor superfamily member 9)
- TNFSF4 (TNF superfamily member 4)
- VCAM1 (vascular cell adhesion molecule 1)
- VWF (von Willebrand factor)
- ZNF746 (zinc finger protein 746)
